Organism: Homo sapiens
Source: Enrichr library PFOCR Pathways 2023
Set type: genes read from a pathway figure of a published paper
Resource: https://pfocr.wikipathways.org/

Genes (9):
AHR, CD28, CD80, CD86, CTLA4, FOXO3, FOXP3, IL32, STAT3

Gene list: PMC3645912 F1
Study: PMC3645912
